MP_DECREASED_GAMMA_AMINOBUTYRIC_ACID_LEVEL
Mus musculus, MSigDB 2026.2.Mm, Mammalian Phenotype Ontology

reduction in the amount of gamma-aminobutyric acid, a non-proteinogenic gamma-amino acid that is not incorporated into proteins and acts as the chief inhibitory neurotransmitter in the mammalian central nervous system

Exact source: MP:0030733

Members (9):
Aspa, Gad1, Gad2, Prodh, Ptprt, Rora, Slc25a12, Slc38a3, Slc45a4
